FSIP1 (Homo sapiens): relations recorded in curated interaction databases

FSIP1 interacts with AKAP4 (BioGRID/HPRD) [PMID 12606363]; APP (BioGRID) [PMID 21832049]; PHB1 (IntAct) [PMID 20195357]; POLR2A (IntAct/BioGRID) [PMID 30021884]; PSMD14 (BioGRID) [PMID 30745168]; PTPN9 (BioGRID) [PMID 27432908]; S100P (BioGRID) [PMID 33961781].